Organism: Mus musculus
Source: Mouse Genome Informatics, Mammalian Phenotype annotations of single-gene genotypes

Genes whose perturbation gives this phenotype (12):
- Pagr1a (PAXIP1 associated glutamate rich protein 1A): Pagr1a<tm1Kaig>/Pagr1a<tm1Kaig> PMID:24633704
- Htt (huntingtin): Htt<tm1Szi>/Htt<tm1Szi> PMID:7550343
- Ddx11 (DEAD/H box helicase 11): Ddx11<cetus>/Ddx11<cetus> PMID:22678773
- Suz12 (SUZ12 polycomb repressive complex 2 subunit): Suz12<Gt(Betageo)1Khe>/Suz12<Gt(Betageo)1Khe> PMID:15385962
- Tln1 (talin 1): Tln1<tm1Crit>/Tln1<tm1Crit> PMID:11084655
- Spring1 (SREBF pathway regulator in golgi 1): Spring1<em1Nki>/Spring1<em1Nki> PMID:32111832
- Nr5a2 (nuclear receptor subfamily 5, group A, member 2): Nr5a2<tm1Bel>/Nr5a2<tm1Bel> PMID:15014077
- Bmp4 (bone morphogenetic protein 4): Bmp4<tm1Blh>/Bmp4<tm1Blh> PMID:12361961
- Axin1 (axin 1): Axin1<Fu-Tg1>/Axin1<Fu-Tg1> PMID:8536979
- Afdn (afadin, adherens junction formation factor): Afdn<tm1Ytk>/Afdn<tm1Ytk> PMID:10477764
- Washc1 (WASH complex subunit 1): Washc1<tm1.1Xya>/Washc1<tm1.1Xya> PMID:23974797
- Cep20 (centrosomal protein 20): Cep20<tm1.1(KOMP)Vlcg>/Cep20<tm1.1(KOMP)Vlcg> PMID:33686659

Further genes annotated to more specific terms (9):
Crb2 Exoc4 Exosc1 Prkci Ptk2 Rab10 Rad51 Trim59 Tsix

Phenotype: abnormal amniotic cavity morphology
any structural anomaly of the closed space between the embryo and the amnion, containing the amniotic fluid; it is formed by the fusion of the parts of the anterior and posterior amniotic folds
Identifier: MP:0011199
Parent terms: is a abnormal extraembryonic tissue morphology
Child terms with annotated genes: small amniotic cavity (7); absent amniotic cavity (6)
